AZD8108
Homo sapiens, DGIdb

Targets (7):
- GRIN2A (glutamate ionotropic receptor NMDA type subunit 2A): inhibitor; ChEMBL
- GRIN1 (glutamate ionotropic receptor NMDA type subunit 1): inhibitor; ChEMBL
- GRIN3A (glutamate ionotropic receptor NMDA type subunit 3A): inhibitor; ChEMBL
- GRIN2B (glutamate ionotropic receptor NMDA type subunit 2B): inhibitor; ChEMBL
- GRIN2C (glutamate ionotropic receptor NMDA type subunit 2C): inhibitor; ChEMBL
- GRIN2D (glutamate ionotropic receptor NMDA type subunit 2D): inhibitor; ChEMBL
- GRIN3B (glutamate ionotropic receptor NMDA type subunit 3B): inhibitor; ChEMBL
